# SH3 domain binding

Organism: Macaca mulatta
Source: Gene Ontology annotations
Aspect: molecular function
Evidence codes: IEA electronic annotation; ISS sequence or structural similarity

Binding to a SH3 domain (Src homology 3) of a protein, small protein modules containing approximately 50 amino acid residues found in a great variety of intracellular or membrane-associated proteins.

Genes annotated directly (2):
- PLSCR1 (phospholipid scramblase 1): enables, ISS
- DPYSL3 (dihydropyrimidinase like 3): enables, ISS

Genes annotated directly: enables, IEA (48):
ABI1, ADAM15, ADAM9, AFAP1L2, AKAP5, ARHGAP31, CBL, CBLC, CD2AP, CD3E, CRB3, CRK, CYBA, DAB2IP, DENND1A, DNM2, DRD4, EFS, ELMO1, EVL, FMN1, GPX1, GRB2, HCLS1, HIP1R,
KHDRBS1, KHDRBS2, LANCL1, MICAL1, MYPN, NCF1, NOXA1, OSTF1, PTPN12, PTPN22, PTPN6, RAD9A, REPS1, RUFY1, RUFY2, SGIP1, SH3BP5, SH3BP5L, UVRAG, VASP, WAS, WASF2, WIPF1

Identifier: GO:0017124
Parent terms: is a protein domain specific binding
